microRNA set: positive regulation of superoxide dismutase activity (GO:1901671)
Species: Homo sapiens
Database: miEAA, GO Annotations indirect mature

microRNAs (33):
hsa-miR-17-5p, hsa-miR-3929, hsa-miR-6516-5p, hsa-miR-4438, hsa-miR-302a-5p, hsa-miR-143-3p, hsa-miR-452-5p, hsa-miR-4478, hsa-miR-3674, hsa-miR-421, hsa-miR-455-3p, hsa-miR-125b-5p, hsa-miR-222-3p, hsa-miR-3160-3p, hsa-miR-1247-3p, hsa-miR-5694, hsa-miR-495-5p, hsa-miR-92a-3p, hsa-miR-6771-3p, hsa-miR-558, hsa-miR-19a-3p, hsa-miR-6806-5p, hsa-miR-92b-3p, hsa-miR-203a-3p, hsa-miR-135b-3p,
hsa-miR-4487, hsa-miR-26b-5p, hsa-miR-5680, hsa-miR-130a-3p, hsa-miR-6499-3p, hsa-miR-24-3p, hsa-miR-34a-5p, hsa-miR-187-3p
